Extravillous trophoblasts, Placenta
Homo sapiens, ScType database

Tissue: Placenta

Expressed markers (15):
AC022596.6, ASCL2, CILP2, DAW1, GKN1, HLA-G, IGFL2-AS1, LINC00330, NOG, NOTUM, PDE6H, PRG2, RP11-420L9.4, RP11-872D17.8, TAC3
